Cell type: Exhausted CD8+ T cell, Breast, Breast Cancer
Species: Homo sapiens
Database: CellMarker 2.0
Cell Ontology: CL:0000625
Papers: Tumor-infiltrating exhausted CD8+ T cells dictate reduced survival in premenopausal estrogen receptor-positive breast cancer. JCI insight 2022 (PMID 35132960)
Tissue: Breast
Condition: Breast Cancer

Marker genes (25):
- CXCL13 (C-X-C motif chemokine ligand 13): experiment (PMID 35132960)
- IFI44 (interferon induced protein 44): experiment (PMID 35132960)
- CCL3 (C-C motif chemokine ligand 3): experiment (PMID 35132960)
- HAVCR2 (hepatitis A virus cellular receptor 2): experiment (PMID 35132960)
- IFI44L (interferon induced protein 44 like): experiment (PMID 35132960)
- GNLY (granulysin): experiment (PMID 35132960)
- HLA-DRB5 (major histocompatibility complex, class II, DR beta 5): experiment (PMID 35132960)
- MX1 (MX dynamin like GTPase 1): experiment (PMID 35132960)
- IFIT3 (interferon induced protein with tetratricopeptide repeats 3): experiment (PMID 35132960)
- IFI27 (interferon alpha inducible protein 27): experiment (PMID 35132960)
- HLA-DRA (major histocompatibility complex, class II, DR alpha): experiment (PMID 35132960)
- GZMB (granzyme B): experiment (PMID 35132960)
- KRT86 (keratin 86): experiment (PMID 35132960)
- BST2 (bone marrow stromal cell antigen 2): experiment (PMID 35132960)
- OAS1 (2'-5'-oligoadenylate synthetase 1): experiment (PMID 35132960)
- HLA-DQA2 (major histocompatibility complex, class II, DQ alpha 2): experiment (PMID 35132960)
- ALOX5AP (arachidonate 5-lipoxygenase activating protein): experiment (PMID 35132960)
- HLA-DRB1 (major histocompatibility complex, class II, DR beta 1): experiment (PMID 35132960)
- ENTPD1 (ectonucleoside triphosphate diphosphohydrolase 1): experiment (PMID 35132960)
- ISG15 (ISG15 ubiquitin like modifier): experiment (PMID 35132960)
- PRF1 (perforin 1): experiment (PMID 35132960)
- LY6E (lymphocyte antigen 6 family member E): experiment (PMID 35132960)
- IFI6 (interferon alpha inducible protein 6): experiment (PMID 35132960)
- CD82 (CD82 molecule): experiment (PMID 35132960)
- IFITM3 (interferon induced transmembrane protein 3): experiment (PMID 35132960)
